# PD180116

Organism: Homo sapiens
Source: Probes & Drugs

Targets (4):
- ADRA2A (adrenoceptor alpha 2A): biochemical pActivity 4.96
- ADRA2B (adrenoceptor alpha 2B): biochemical pActivity 4.96
- ADRA2C (adrenoceptor alpha 2C): biochemical pActivity 4.96
- PNMT (phenylethanolamine N-methyltransferase): biochemical pActivity 5.48
